Hemosiderosis
Homo sapiens, Enrichr library Rare Diseases AutoRIF ARCHS4 Predictions

Set type: genes associated with a disease
Resource: https://amp.pharm.mssm.edu/geneshot/

Genes (200):
APOA5, INF2, CTSD, SERPINA1, SELENOP, RRBP1, OGFR, GAA, ITIH1, RXRA, CLCN7, CYP2E1, FTCD, OSGIN1, TMBIM1, LASP1, G6PC1, ACSM5, CTDSP1, GRINA, APOC3, ITIH3, ANGPTL3, ALB, CTSZ,
ABCG8, H6PD, TDO2, TAOK2, APOC4-APOC2, F9, AGXT, KNG1, SLC38A3, PNPLA6, MGAT1, OAF, MINK1, AOX1, GRN, ARHGEF10L, SERPINF2, UGT1A4, C8B, MAN2B1, DNM2, NDST1, BCL3, MYO9B, SLC66A2,
ARHGEF11, RAB35, PAH, ALDH4A1, SIRPA, PSAP, KHNYN, SEPHS2, TOM1, C1RL, ARG1, C4BPA, NFE2L1, TBC1D2B, AFM, SLC39A7, PACSIN2, FGG, PPP6R2, SLCO1B1, SQSTM1, PLG, AGPAT3, MST1, TMEM63B,
VTN, FGA, NUCB1, TNS3, TMEM176A, IL13RA1, SERPINA4, ATRN, F7, KIAA2013, SLC2A2, HPD, CERS2, ZDHHC5, ITIH4, LRP10, PLEKHM2, GNS, CFHR2, RP5-966M1.6, MGAT4B, P4HB, WDR81, FGL1, HDLBP,
CFH, CFB, TGOLN2, PCK2, MBL2, GJB1, CPB2, MOGS, PXDC1, C8A, SLCO2B1, CFHR5, PROC, NR1I2, SLC22A1, AGT, UGT2B10, A1CF, C2, SEC16B, NR1H4, AMBP, PLXND1, ORM2, OTC,
FGB, SAA4, TLN1, FLII, HGD, TMEM127, C4A, APOH, C6, SLC38A10, SERPINC1, CLPTM1, C1S, ASGR2, FCGRT, ITIH2, MAT1A, FURIN, ARAP1, GLYCTK, DPYS, HPR, PRODH2, HSD17B6, HPX,
GAK, CYP2C9, HAO1, ADH1A, ANXA11, MAPKAPK2, CYP27A1, SEC61A1, NAGLU, NOP9, CTSA, ESRRA, SURF4, IGF2R, ACADVL, CHMP4B, ORM1, APOC1, MTND4P20, GLUD1, ISY1-RAB43, SLC22A7, UPF1, F2, C9,
SBNO2, C3, ILRUN, SDS, SERPIND1, RAB5C, LAMP1, EHBP1L1, SLC39A14, PC, ADH6, PCYT2, TNIP1, ANG, HP, POR, CYP2C8, F11, EPHX1, C4B, UGT2B7, CYP2D6, SDF4, TPCN1, HPN
